# primary olfactory fiber layer

Organism: Danio rerio
Source: ZFIN single-gene phenotypes, by affected structure or process
Aspect: zebrafish anatomy

Portion of tissue which is the most peripheral layer and present only in the rostroventral olfactory bulb. From Neuroanatomy of the Zebrafish Brain.

Genes whose perturbation gives this phenotype (1):
- neurog1 (neurogenin 1): (morphology) neurog1<hi1059Tg/hi1059Tg> ZDB-PUB-111019-15

Identifier: ZFA:0000267
Synonyms: olfactory nerve layer; stratum nervosum bulbi olfactorii
Parent terms: is a anatomical entity; is a portion of tissue; part of olfactory bulb
